Organism: Homo sapiens
Source: ChIP-Atlas target genes
Method: ChIP-seq peaks within 1 kb of the transcription start site, averaged over public experiments; at most 1,000 genes are listed

Genes ranked by mean peak score (1000):
PMEPA1, NODAL, CCDC92, MTRNR2L2, CER1, SKIL, MTRNR2L8, FGF8, ZNF664-RFLNA, ZNF664, PRKAB2, CHD1L, TBX22, SLC7A5, SNX18, GLRA3, WDR74, WBP1L, ZSWIM4, CAV1, NPFFR2, STOX2, MIXL1, RGPD2, RGPD1,
COPS8, LY6G6D, SMAD3, SP5, LEFTY1, UROD, HECTD3, ALDH3A2, PPP1R13L, FLOT1, SCRIB, POLDIP3, USP53, SYNRG, AFF1, NRP2, CALD1, TTI2, H4C11, HNRNPA2B1, CBX3, C18orf32, KRABD2, TGIF1, DVL2,
PEX39, DNAJB2, H4C12, PPP1R21, SUMF2, DKK1, NXF1, ELAPOR2, NEDD4L, PARP2, ZNF148, AP4E1, PYGO2, LOC101928120, CALM1, IL20, ACOX3, KIFC3, DDT, SIRT4, RUNX1T1, SCAMP3, HEXB, CCN2, MRI1,
FBRS, POLR1G, PLK3, MRPL53, SIRT1, POLG2, PRDX1, AKAP8, CYB561, RBPJ, SGSM3, FILIP1L, EIF4A1, DMTN, MTRNR2L9, POFUT4, ACSS3, MYOM1, OLFM2, SMARCD3, LRRC2, KCTD11, GCNT1, GSTT2B, GSTT2,
GSTO2, GADD45B, TRIP10, ID1, EIF2B2, SRSF7, MECOM, DDAH2, BMPR2, ZBTB4, POLR2A, RGPD6, SMDT1, NTMT2, TPM1, FARP2, RNF103, SNAPC5, RASGRP3, COL5A1, CD68, TRIOBP, C16orf78, HEXIM1, BAMBI,
DST, ABLIM1, IMPDH2, CSRNP2, ARL6IP1, CRIPTO, IGSF10, AMOTL2, NAT10, SPACA6, GPX1, C12orf57, AMDHD2, OTUD7B, PMAIP1, DNAJC9, H4C15, H4C14, CALM2, CEMIP2, CHMP2A, NKD1, NRAS, COX20, ZNF34,
APTX, COL7A1, HNRNPH1, PDF, DLG2, GNL2, JPT1, H2AX, UAP1, PPP1R11, ZC3H10, ATL2, TTF1, LRP12, FAM174C, CTNNB1, PPP1R16B, EEF1A1, TOB1, SGK1, B3GALT4, ZNF202, BRWD1, NANOG, GAB1,
MAT2A, COX18, IER5, CUL7, SYCE2, ZNF697, EDC4, TSPAN12, PEDS1-UBE2V1, PEDS1, CCN1, SECISBP2, H4C3, KANK2, MTRNR2L10, SRSF2, MFSD11, MAP3K3, TUBG1, RETREG3, DONSON, SERPINE1, TTC39B, TLCD1, IKZF5,
ACADSB, PNP, WARS2, NOTCH2NLC, NEDD9, PLK2, ERRFI1, CSKMT, C11orf98, GPN2, JMJD1C, PABPN1, TNPO1, FUS, NBPF1, LRP6, TUBA1C, THOC6, HCFC1R1, CDC42EP3, APOBEC3D, CMTM6, BRD7, PRKRIP1, WNT5A,
MARCHF3, REC8, FADS2, MESP2, C11orf91, C5orf24, RAD23A, ZFAND5, FSCN1, TRIM25, MLLT11, CDC42SE1, CDK11A, VARS2, RIT1, UBE2S, SARAF, MTRFR, FAM131A, SLC16A1, SF3A3, ITGB1, GRHL3, NFKBIZ, DDX31,
CCDC138, DNAJA1, SH3PXD2A, ZNF326, GTF2A2, MB21D2, FMN1, MTHFD1L, TBC1D5, RPL3, CDHR3, SMN2, SMN1, OAZ1, VIM, EPN1, TMSB10, SRSF6, DYRK3, POLR2J3, CCAR2, EXOSC6, RUBCN, DLX3, MLLT6,
TRIB1, APOBEC3F, AGBL2, SMAD1, SRRT, PKM, RGPD5, LMO1, GNAI2, APOL3, DDAH1, H1-2, HNRNPAB, ZNF853, DDX5, CIRBP, H3-3B, PCBP2, HERPUD1, MYC, SRSF3, GBA1, ATAD2, TAGLN2, IDI1,
MAPK1, INTS6, RRP36, ARHGAP28, CEMP1, DKK4, PRKAG1, H4C8, SLC20A1, PDE4B, TAMALIN, VDAC1, NOLC1, TOM1, GANAB, ST3GAL3, MYLIP, POLR3D, SPTAN1, ITM2C, FBLN1, CS, TP53TG5, EVX1, RABIF,
PIK3R3, CD320, NOTCH2NLA, FBXW9, GLT1D1, SMAD7, HECTD2, EFNB2, PLOD2, SDCBP, SRA1, LIMS4, LIMS3, DNAJB14, MAML1, INPP5K, ME3, POMZP3, H3C2, BACC1, RPL5, KIT, FOSL2, TRA2B, PDCD6,
PNMA1, GLUL, AVPR1B, PTPRG, FLVCR2, NABP1, ZBTB38, LRRC37A3, CALR, ADNP, LPCAT2, CAPS2, IVNS1ABP, ATXN2L, RABGAP1, H3C3, FAM110B, MYDGF, GTF2IRD2B, WASHC4, GAS2L1, DSTYK, CCNL1, AHCYL1, VAMP1,
TRDMT1, LIMS1, ZSWIM7, TTC19, DUSP1, H4C1, H3C1, RPS3A, ILKAP, POLD1, MTRNR2L6, MANF, EIF4A3, ASIC2, RGS2, SPDYA, VEZF1, PSMG1, HSP90AB1, RCL1, FN1, DHRS11, ZC3H6, SLC38A2, SERPINB9,
WWC2, SIPA1, FAM53C, CDC25C, DENND2B, FTH1, EIF1, DNAJC25-GNG10, DNAJC25, PRIMA1, RPS15, RPLP0, CTNNAL1, FRA10AC1, BAIAP2, HMCES, ANO10, AMD1, ABHD5, TLE2, H4C6, ZSCAN22, KLF17, SOD2, SAV1,
C3orf62, UBE2D2, FNDC3A, VDAC2, APOBEC3G, RHOB, PIP4K2B, SNX14, H2BC21, H2AC21, H2AC20, UBA52, FYTTD1, P4HA1, H2BC13, H2AC13, SLC3A2, MRPL40, HIRA, GATAD1, HNRNPR, H2BC11, H2AC11, CHMP4C, AGO3,
GSTO1, ZNG1E, ZNG1C, ADAMTS18, ACSL3, COMMD7, NANOS1, YJU2B, ZNG1F, ACIN1, SNAI1, MYG1, TPI1, NCOA3, TUBB4B, NOCT, GPR37, YARS1, TUBA1B, S100PBP, HMGB1, ATAT1, FBN2, DECR2, RBM4,
KAT6A, IER5L, RCBTB2, H2BC14, H2AC14, TAOK2, ABCF3, NINL, EYA3, RGPD8, NSUN6, MKRN2, MCL1, KCNF1, FLRT2, BUD13, RPLP1, WFDC8, RSRP1, RBM4B, ACACA, H4C5, RBMS1, OCIAD2, SIRT7,
CDKL3, RCOR2, BDH1, NPM1, KIF5B, ENOSF1, TMEM179B, H3C8, EEF2, RGS3, PPP1R15B, MANEA, ZNF580, STAM2, DHRS3, AFF4, LOC107986453, USPL1, UCKL1, MACROH2A1, BRD2, SPATA3, PPP2R2A, PAX6, SPIN1,
GABARAP, JMJD7-PLA2G4B, JMJD7, H1-4, RNF14, FAM120B, RNF32, FAM43A, IFRD1, H2AC19, H2AC18, ANGPT2, GGH, ALPK2, SLC1A5, RPL12, LRSAM1, ADAMTS10, MARCHF7, FDXACB1, CCPG1, PIERCE2, CFAP68, EDN1, MOB4,
TAF10, ZNF48, EFCAB13, SYDE2, MYL6, NAGK, MYL12A, CLK1, FBXO22, ERN1, CORO2B, NUDT4, CCDC85B, TNFRSF12A, USP47, LRCH3, C6orf62, GOLGA3, FEM1C, TAF15, CLTC, PTMA, PPP6R1, VPS39, JPT2,
UFL1, NXPH4, PRRT2, DAPK3, PHLDA1, SNX16, MTMR2, CHD8, HSPB1, SDC4, NAA60, SP3, KMT5B, TXNDC17, KIAA0753, WDR1, VCP, KLF10, KAT2A, MMP24OS, MMP24-AS1-EDEM2, DISP1, CCDC169-SOHLH2, CCDC169, H3C13,
H2BC18, GSC, CDC6, UBC, TUBB2A, RBP5, B2M, KDR, NUCLEOLIN, SQSTM1, EXT1, TAF1D, MPV17, BKGD, SKP1, H4C2, BTG1, NOTCH3, ICE2, RAI14, PITRM1, WSB1, THBS1, PMF1-BGLAP, PMF1,
UBB, SETD5, JUNB, STX18, DUT, ZNF254, PPIA, H4C9, GET4, RUSC2, EDEM1, DCAKD, ITGB2, H4C4, PHACTR2, HNRNPD, TMTC4, RNF213, NUDT15, GTF2H2C, DCLK1, CITED2, EFEMP1, ADGRF2P, ZNF653,
CHEK1, USP42, USP45, IRF7, WDR82, PRMT5, DERA, PDIA3, ZNF43, BCAP29, NOTCH2, CTF1, PURA, HSD17B8, RABGEF1, XRRA1, SPCS2, EP400, ATP5F1E, YWHAG, UQCC6, PRPF40B, MND1, EIF5, MYL12B,
FSTL3, SLCO5A1, H1-3, ZNFX1, L1TD1, PCBD2, H2BC5, NUFIP2, H4C13, H3C11, SLC71A1, GLS, H3C15, H3C14, TMEM263, PRMT2IP, ACKR3, RPS24, CDC37L1, TBK1, RPS12, H2BC12, H2AC12, CAD, HSPA5,
ARL4A, SEC31A, ZFP36L1, CCDC88A, AMZ2, RANBP2, HSPA2, CBX5, SOS2, TBC1D22A, RPS6, SLX1B, SLX1A, CDA, BOLA2B, BOLA2, ZFP36, PLPP5, TNS2, EIF4G2, NOP2, MAST4, LOX, ID2, PFKFB3,
DHRS4, CAPRIN2, SOWAHC, SEPTIN10, PCIF1, CAVIN1, SLC44A1, PANK2, KLF2, DNAJB1, ANXA2, PPP1R8, DR1, SYNJ2, SERTAD4, THEM4, SEMA3E, INPP5E, B3GAT3, USP21, SERINC4, HYPK, VPS4A, DLL4, TARBP2,
CYCS, SACK1D, COQ8B, SSBP2, SLC2A14, H3C4, MYCBP, PCGF1, PPP1R15A, MFAP4, LRPAP1, MTIF2, FIS1, FAM3C, PWP2, LOC102724159, ATP5F1B, ATF4, MINPP1, HSP90AA1, ZNF124, SS18, SRSF5, LOC100287896, LIPT2,
RPS28, NDUFA7, SURF6, SIAH1, NOL7, H2BC8, H2AC8, REEP5, PKP4, BICD1, RNF225, ZNF609, MTX2, DDIT4, IPMK, UBE2O, TSSC4, TMEM242, AANAT, CDKN2AIP, LEMD3, C19orf53, TM7SF2, MAPK1IP1L, ZNF672,
PHF1, MRPS18B, DNAJB4, DCAF10, UBE2Z, TOE1, MUTYH, SACK1E, KIF21A, EXOC2, PKHD1L1, EHD1, SEMA5B, ELK4, RPS2, RBM18, MRRF, ERBIN, OVCA2, DNAJC18, RPL24, PTPRD, RPL22L1, MTF2, DHX9,
SAR1B, NDST2, HEATR5A, SGF29, MOV10, DGAT2, ABCB6, SP4, SMG5, MYADM, ASXL1, TNRC6B, MRPL2, KLC4, MMP2, PCK2, GBE1, GADD45A, ECI1, ATP6V0C, UBQLN1, TUBGCP6, SLC16A13, ARID2, ADPGK,
ZNF76, GCN1, SPATA1, RRM1, PACS1, H3C7, H2BC9, GNG5, CHMP4A, FAM177A1, CXorf38, ZFR, MPZL3, MATR3, DGCR2, CCDC33, TLCD2, SRCAP, SELENOH, LOC730183, NR2C2, GPR180, KBTBD2, HMGA1, GOLGA1,
DIDO1, DIABLO, NCOA5, MIS18A, CENPA, PDE4D, NTMT1, HBEGF, HNRNPUL1, GARS1, EIF4G1, EIF3A, CCDC30, SCD, NFIC, FOXJ3, APLP2, WNT2B, FER, CTCF, MCM7, MAPK15, FAM227B, DTWD1, AP4M1,
RRP8, ILK, GDF15, UBE2D3, VENTX, EXOC6, ADK, ZNF654, CGGBP1, NUTF2, ICAM2, CENPT, AGPS, RUSC1, STMN1, RPL13, UPF3A, LDHA, KDM5B, GSTP1, CRLS1, TMEM183A, HERPUD2, TBCA, GRPEL2,
DPH6, RIGI, DCK, AS3MT, TIPARP, FTL, SF3B4, ITGAV, HES6, GLG1, ARHGEF1, TUSC2, TMEM222, KDSR, TGM2, NDRG2, LUC7L, ARHGEF40, HDDC2, CDKN1A, SLIT2, ETS1, CRTC2, BIRC6, H2BC4,
H2AC6, TGFB1, POLD4, AGK, UQCRB, IDH1, MACIR, CFL1, ZNF846, PARK7, PHC2, MICU2, TOB2, RPS20, NDUFS3, KBTBD4, C1orf74, UBR4, LRRC73, SIRAL2, CDK17, PSMD2, ATF3, OPA3, NSRP1,
SPOP, GATD3B, GATD3, ZFP36L2, ZC3H12A, SRSF11, HMGN2, SCFD1, RNF19B, MYCL, PALLD, HDAC10, GABPA, CCNI, ATP5PF, RABGGTB, IER3, RPS26, RBM14-RBM4, RBM14, NRF1, PPP1R12B, OAT, FBXW2, CNPY1

Factor: SMAD2 (SMAD family member 2)
